microRNA set: GO0005952 camp dependent protein kinase complex
Species: Homo sapiens
Database: miEAA, miRWalk GO mature

microRNAs (32):
- hsa-let-7b-5p
- hsa-miR-1-3p
- hsa-miR-103a-3p
- hsa-miR-124-3p
- hsa-miR-1260b
- hsa-miR-1296-5p
- hsa-miR-155-5p
- hsa-miR-16-5p
- hsa-miR-186-5p
- hsa-miR-192-5p
- hsa-miR-196b-5p
- hsa-miR-197-3p
- hsa-miR-19b-3p
- hsa-miR-204-5p
- hsa-miR-21-5p
- hsa-miR-215-5p
- hsa-miR-22-3p
- hsa-miR-25-3p
- hsa-miR-26b-5p
- hsa-miR-29c-3p
- hsa-miR-30c-5p
- hsa-miR-324-3p
- hsa-miR-331-3p
- hsa-miR-335-5p
- hsa-miR-365a-3p
- hsa-miR-590-3p
- hsa-miR-615-3p
- hsa-miR-744-5p
- hsa-miR-769-3p
- hsa-miR-93-5p
- hsa-miR-96-5p
- hsa-miR-98-5p
